Compound: PD225887
Species: Homo sapiens
Database: Probes & Drugs

Targets (6):
- CYP1A2 (cytochrome P450 family 1 subfamily A member 2): biochemical pActivity 4.6
- CYP2C19 (cytochrome P450 family 2 subfamily C member 19): biochemical pActivity 5.6
- CYP2C9 (cytochrome P450 family 2 subfamily C member 9): biochemical pActivity 5.3
- KMT2A (lysine methyltransferase 2A): biochemical pActivity 4.5
- MEN1 (menin 1): biochemical pActivity 4.5
- NPSR1 (neuropeptide S receptor 1): biochemical pActivity 5.4
